GO0005536 glucose binding
Mus musculus, miEAA, miRWalk GO mature

microRNAs (5):
- mmu-miR-181b-5p
- mmu-miR-122-5p
- mmu-let-7b-5p
- mmu-miR-340-5p
- mmu-miR-15a-5p
